Organism: Candida albicans SC5314
Source: Gene Ontology annotations
Aspect: biological process
Evidence codes: IBA biological aspect of ancestor; IEA electronic annotation; IMP mutant phenotype; ISS sequence or structural similarity

Genes annotated directly (9):
- CBF1 (Cbf1p): acts upstream of or within, IMP PMID:14659878
- ECM17 (sulfite reductase (NADPH) subunit beta): involved in, IBA
- HAL21 (3'(2'),5'-bisphosphate nucleotidase): involved in, IBA
- HAL22 (Hal22p): acts upstream of or within, IEA | involved in, IBA
- MET1 (uroporphyrinogen-III C-methyltransferase): acts upstream of or within, IEA
- MET14 (adenylyl-sulfate kinase): acts upstream of or within, IEA | involved in, IBA
- MET16 (phosphoadenylyl-sulfate reductase (thioredoxin)): involved in, IBA
- MET3: acts upstream of or within, IEA; ISS PMID:10564518 | involved in, IBA
- TRX1 (thioredoxin): acts upstream of or within, IEA

GO term: sulfate assimilation
The pathways by which inorganic sulfate is processed and incorporated into sulfated compounds.
Identifier: GO:0000103
Synonyms: sulphate assimilation
Parent terms: is a sulfur compound metabolic process
